Disease: thyroid dyshormonogenesis 5
Species: Mus musculus
Database: Alliance of Genome Resources disease annotations
Description: A familial thyroid dyshormonogenesis that has material basis in homozygous or compound heterozygous mutation in DUOXA2 on chromosome 15q21.1.
Identifier: DOID:0112184
Synonyms: congenital hypothyroidism due to dyshormonogenesis, 5; DUOXA2-related condition; genetic defect in thyroid hormonogenesis 5; TDH5; THYROGLOBULIN SYNTHESIS DEFECT
Parent terms: is a autosomal recessive disease; is a familial thyroid dyshormonogenesis
Evidence codes: IEA electronic annotation

Associated genes (1):
- Duoxa2 (dual oxidase maturation factor 2): implicated via orthology, IEA based on DUOXA2 (Hsa)
